lipoadenoma
Homo sapiens, Harmonizome dataset DISEASES Text-mining Gene-Disease Association Evidence Scores

An adenoma that is composed_of adipose tissue. (Human Disease Ontology, DOID_5398)

Set type: disease
Association: gene-disease associations from automated text-mining of biomedical literature
Measurement: association by text-mining

Genes (8):
- CRTC1 (CREB regulated transcription coactivator 1)
- MAML2 (mastermind like transcriptional coactivator 2)
- HMGA2 (high mobility group AT-hook 2)
- PTH (parathyroid hormone)
- PLAG1 (PLAG1 zinc finger)
- KRT14 (keratin 14)
- KRT5 (keratin 5)
- KRT7 (keratin 7)
